Organism: Homo sapiens
Source: Enrichr library Rare Diseases GeneRIF Gene Lists
Set type: genes associated with a disease
Resource: https://www.ncbi.nlm.nih.gov/gene/about-generif

Genes (157):
NRG3, SLC6A4, BDNF, KMT2D, CLDN2, CLDN15, MAGEH1, PNPLA2, TSPY1, DMD, IGF2R, NPPB, SLC2A2, CUL4A, KCTD1, SNAI2, PTPN11, H19, UPF3B, F2, DNAAF5, SCN1A, BLM, SLC16A2, TP53,
EFTUD2, CSF2RA, CLTRN, MYLK, AMH, LMNA, IFNG, CASK, HNF1B, TBL1Y, FMR1, ANOS1, ATP2B1, ARSL, CDKN2A, KCNH2, SLC9A6, CXCR4, SETBP1, FLCN, FSHB, TWIST1, EHMT1, AR, HOXA9,
ODAD1, POU5F1, ACE2, STAT3, OAS1, TSC22D3, BAMBI, MTHFR, RELA, RPS6KA3, ZFAT, CUL4B, KHK, EFHC2, SOS2, ADAM17, MSH2, IL6, RPGR, DOCK8, CEP152, FOXP3, COL18A1, WASF2, FBN1,
CFH, TNFRSF1A, RAG1, APC, CYP21A2, GJB2, RYR2, XIAP, IL1B, SCN5A, SHOX2, SHOX, SLC4A1, NFKB1, ACTG1, CREB1, HDAC8, VDR, AGTR2, DAZ1, KDM6A, TGFB1, THBD, SON, NR3C2,
KDM5C, POLR1D, BCL11A, PCDH19, EGF, MYO9B, NR4A1, ICAM1, VWF, XIST, RPSA, CHD7, ERBB4, PHF6, CFI, STK11, IL1A, PLCE1, GLI3, GHR, SPAG1, PQBP1, ABCC9, VEGFA, GTF2I,
WNT1, SOCS2, MIR320A, HLA-DRB1, GRIN2A, DYRK1A, XRCC3, TGFB2, RS1, ACTB, RNF213, NR3C1, IQSEC2, CASQ2, FGFR3, PTPN22, BMP15, F5, EIF2S3, MBL2, PTPN1, EZH2, IL4, HRAS, SLC2A5,
ADAM12, AKT1, SLC22A12, IGFBP3, WDR26, SRY, NLRP5

Set: Turner syndrome
